Organism: Caenorhabditis elegans
Source: Alliance of Genome Resources curated wild-type expression

Genes expressed here (6):
- unc-53 (Adapter protein unc-53;Calponin-homology (CH) domain-containing protein): (Nematoda Life Stage, in situ reporter) PMID:12091307
- ztf-6 (Zinc finger protein ztf-6): (L1 larva Ce, in situ reporter) PMID:29301976; (L2 larva Ce, in situ reporter) PMID:29301976
- inx-12 (Innexin-12): (Nematoda Life Stage, in situ reporter) PMID:19621339
- unc-129 (BMP-like protein unc-129): (Nematoda Life Stage, in situ reporter) PMID:9685266
- ptr-10 (SSD domain-containing protein): (Nematoda Life Stage, in situ reporter) PMID:18508862
- tkr-1 (putative G-protein coupled receptor tkr-1): (Nematoda Life Stage, in situ reporter) PMID:7581455

Structure: PDEsoL
Socket of PDE
Identifier: WBbt:0004369
Parent terms: is a posterior lateral left ganglion; is a PDE socket cell; part of postdeirid sensillum left
